ZNF841 (zinc finger protein 841)
Homo sapiens, ChEA3 tissue library, lymphatic

Content: genes co-expressed with the factor in samples of this tissue

Co-expressed genes (300):
ZNF528, DDI2, SLC15A2, ASB16, ZNF208, ZNF14, TEP1, DENND4A, ZNF621, ZNF780A, CATSPER2, COL19A1, SLC9B1, YTHDC2, RAB11FIP4, ATM, DTWD2, ZNF782, AKAP10, DUSP8P5, FBXW7, C15orf62, ZNF510, SPG11, ZNF736,
RP1-315G1.1, USP34, ZNF514, ZNF780B, ZNF829, AC011816.1, RP11-1023L17.2, ZNF708, NPIPB4, SCAF8, CAPS2, ATR, CPEB3, EFCAB13, AP4E1, SNAPC3, ZBTB37, ZNF417, JADE2, SLC38A9, NKTR, ATOSA, SIDT1, STIMATE, DISP1,
BNIP3P24, ANKMY1, PARP15, ATG2B, CCNJP2, KLF8, RGPD8, ZNF252P, ZNF770, ALG11, RNF216P1, TARS3, ZNF561, HNRNPA3P6, BNIP3P8, SECISBP2, ANKHD1, ZNF540, MRO, CYP46A1, RNF145, ARID1B, NGLY1, DOP1A, BTN2A2,
CHD2, DNAJC24, LRFN1, ZNF419, CRYBG1, MTX3, TRAPPC10, RUNDC1, CDK13, H2BC19P, ZBTB24, CNGA1, IPO8, HHAT, RP11-497H16.5, GIGYF2, ARHGAP12, CCDC93, DENND4C, LEMD3, FCHSD2, VPS13C, HCG4P11, NUFIP2, TRAK1,
MBTD1, SMCHD1, ZNF91, RUFY2, MAGEA8, LPIN1, TTC34, ZBTB40, PSME4, SLC4A7, TUT7, KCNG4, CLHC1, MAN1A2, IGHV3-62, BRWD1, RP11-56H7.2, KDM2B, FAM53B, AC026348.1, SLC27A1, C17orf67, PRR14L, LRP2BP, UNKL,
MAP3K4, LINGO3, TMEM87B, SNURF, ZNF20, KRABD5, MLANA, BICD2, MORF4L1P1, DNAAF8, RALGAPB, IKZF3, MDN1, ZNF506, ZNF441, INVS, BTBD6P1, RPS20P23, AL354822.1, S100PBP, FRRS1, TAF8, RP11-330H6.5, PPM1K, TRIM22,
N4BP2L2, TMEM131, BUD13P1, ZNF431, LRRC37A4P, TGIF2-RAB5IF, EP400, USP45, TLR6, TMEM106A, GOLGA2P5, PTCD3, IGKV3-7, RP11-117N2.2, WDFY4, STMN1P1, ZNF354C, DAPP1, POLR2CP1, RP11-216N14.7, RAD51D, NIPAL4, MIOS, CTD-2026D20.3, CTD-2245F17.3,
FADS6, RP11-228M15.1, OGA, GFPT1, CRIPTOP5, CCSER1, ANGEL2, MEMO1P1, FRA10AC1, NSFP1, KLC1, WDR27, NR2C2, KLHL36, ZNF107, BOD1L1, CHD6, ZNF614, PARVG, NSMAF, CCDC125, RP11-472B18.1, RP11-143H17.1, UBXN7, VPS13D,
PRR12, MICAL3, OR11A1, TBX19, MFN1, JHY, TRANK1, ZNF740, ZNRF2, AP000769.1, ZNF484, CTBP2P8, WASH5P, NLRC5, SECISBP2L, TASOR2, SCAF11, MPRIPP1, ZNF835, RP11-397G5.2, TRAPPC2, KCNH8, TRIM33, MORN3, RALYL,
SULT1B1, MORF4L1P7, N4BP2L1, ZNF486, MAPKAPK5, TPM3P9, ZNF318, CBX3P9, TTC13, PDILT, ZNF248, SKIL, ZFAND4, CTD-2561J22.3, KRTAP4-16, AC073052.1, SLC60A2, ZNF101, SETDB1, EP400P1, ATG3P1, FP325331.1, AGTPBP1, PUDPP2, NPAP1P6,
TMEM268, CIITA, RP13-383K5.4, TUBB8P1, UBAP1L, TLR7, SMAD7, SMG1, ZNF682, AC004980.7, LFNG, RP11-540D14.8, KRT8P31, PURB, SETX, C20orf144, MRE11, NBPF10, ZNF324B, INPP5D, RP11-46A10.6, RC3H2, MALT1, ACAP2, RP11-326E7.1,
SLC26A2, SMG1P4, MS4A6E, RP11-261C10.8, SYCP3, RP11-427P5.2, FAM74A4, TTC23L, ELK4, ZFYVE9P1, STX7, PPP1R3E, YES1P1, ZNF737, ATP9B, FABP5P11, ESCO1, ZNF525, HK2P1, ANKRD26, SRD5A1, RP11-536C10.12, VDAC1P4, MYL10, OR14K1
